Organism: Mus musculus (genes given as human orthologs)
Source: Harmonizome dataset ENCODE Transcription Factor Binding Site Profiles
Set type: transcription factor binding site profile
Association: gene-transcription factor binding site profile associations by binding of transcription factor near transcription start site of gene in cell line
Measurement: transcription factor DNA-binding by ChIP-seq

Genes (2162):
AAAS, AADAT, AAMDC, AANAT, AARS2, AARSD1, AASDHPPT, ABCA1, ABCA2, ABCA3, ABCB4, ABCB8, ABCC10, ABCC5, ABCC8, ABCD1, ABCG1, ABHD11, ABHD13, ABHD14A, ABHD14B, ABHD16A, ABHD18, ABHD8, ABLIM3,
ABR, ABRAXAS1, ABRAXAS2, ABT1, ABTB1, ABTB2, ACAA2, ACADVL, ACBD4, ACBD5, ACCSL, ACE, ACHE, ACOT11, ACOT2, ACOT9, ACRBP, ACSS2, ACTB, ACTR1A, ACTR1B, ACYP1, ADAM9, ADAMTS17, ADAMTS8,
ADAMTSL5, ADAP1, ADAR, ADCK5, ADCY7, ADGRB1, ADGRB2, ADGRF3, ADH1A, ADHFE1, ADI1, ADK, ADNP, ADO, ADPRHL1, ADPRS, ADRA2A, ADRA2B, ADRM1, ADSL, ADSS1, ADSS2, AFMID, AFTPH, AGFG1,
AGFG2, AGO1, AGO2, AHCYL1, AHCYL2, AHSA1, AIFM3, AIP, AIPL1, AIRE, AJM1, AKAP14, AKAP8L, AKT1, ALDH16A1, ALDH18A1, ALDH5A1, ALDH7A1, ALDH8A1, ALDOC, ALG10B, ALG5, ALKBH2, ALKBH4, ALKBH7,
ALLC, ALMS1, ALOX12P2, ALOXE3, ALPK1, ALPL, ALS2, AMDHD1, AMH, AMIGO3, AMN, AMZ2, ANAPC7, ANGPT1, ANGPTL4, ANGPTL6, ANK3, ANKLE1, ANKRD13B, ANKRD13D, ANKRD17, ANKRD2, ANKRD33, ANKRD39, ANKRD40,
ANKRD46, ANKRD52, ANKRD6, ANKRD63, ANKS1A, ANO6, ANP32B, ANTXR1, AOC2, AOX1, AP1AR, AP1M1, AP1M2, AP2B1, AP3M1, AP4E1, AP5B1, AP5S1, APBA1, APEH, APEX2, API5, APLF, APMAP, APOA1,
APOB, APOBEC2, APOBEC3B, APOLD1, APOO, AQR, ARF5, ARFGAP1, ARHGAP19, ARHGAP26, ARHGAP30, ARHGAP39, ARHGAP45, ARHGAP9, ARHGDIA, ARHGEF12, ARHGEF16, ARHGEF39, ARID2, ARID3A, ARK2N, ARL2, ARL4D, ARL5C, ARL8B,
ARMC12, ARMC5, ARMC7, ARMC9, ARPC3, ARPC5, ARRB2, ARRDC2, ARRDC3, ARRDC5, ARTN, ASAP2, ASB16, ASB18, ASB4, ASB6, ASCL5, ASF1B, ASGR1, ASIC1, ASIC5, ASL, ASNSD1, ASPHD1, ASPNAT,
ASXL2, ATAD1, ATAD2B, ATAD3A, ATF5, ATG101, ATG4D, ATG9B, ATL1, ATMIN, ATOH8, ATOSA, ATOSB, ATP11A, ATP2C2, ATP5MC2, ATP5ME, ATP5MJ, ATP5PB, ATP5PO, ATP6V0D1, ATP6V0E2, ATP6V1D, ATP6V1G2, ATP7A,
ATP8B1, ATP8B2, ATP8B3, ATP9A, ATPSCKMT, ATRAID, ATXN1, ATXN1L, ATXN2L, ATXN7L1, AUP1, AURKAIP1, AVL9, AVPR1B, AZI2, B3GALT6, B3GLCT, B3GNT3, B3GNT8, B3GNT9, B4GALNT1, B4GALT7, B9D1, BAK1, BAMBI,
BAZ1B, BAZ2A, BBC3, BBOF1, BBS1, BCAP31, BCAS2, BCL2, BCL2L1, BCL2L11, BCL6B, BCL7A, BCL7C, BCLAF3, BDH2, BECN1, BEND3, BEST1, BGLAP, BHLHE40, BICDL1, BICDL2, BID, BIRC3, BIVM,
BLOC1S3, BLOC1S4, BLTP2, BLVRB, BMP1, BMS1, BNIP2, BOD1L1, BOLA1, BOLA2, BOLA3, BORCS5, BPI, BPIFA2, BPNT1, BPTF, BRD7, BRI3BP, BRK1, BRWD3, BSCL2, BSG, BSND, BTBD16, BTBD18,
BTC, BTG1, BTNL10P, BUB1, BUD13, BYSL, BZW1, C11orf16, C11orf24, C11orf86, C12orf43, C12orf56, C12orf57, C16orf46, C16orf90, C17orf75, C17orf78, C18ORF21, C19orf12, C1GALT1, C1orf159, C1orf35, C1orf50, C1orf52, C1QA,
C1QBP, C1QC, C1QL4, C1R, C1RL, C1S, C22orf23, C2CD3, C2CD4B, C2CD4D, C2orf42, C2orf68, C4orf33, C4orf36, C4orf46, C4orf51, C5orf15, C5orf24, C6orf118, C6orf89, C8G, C8orf82, C9orf40, C9orf78, CA13,
CAB39, CABIN1, CABP1, CABYR, CACNA1S, CACNB3, CACNG5, CACTIN, CACYBP, CALCOCO2, CAMK1D, CAMKK2, CAMTA2, CAPN1, CAPN10, CAPN8, CARM1, CARS1, CARS2, CASKIN2, CASP2, CASTOR1, CBFA2T3, CBL, CBLC,
CBX2, CBX4, CBY1, CC2D1B, CCBE1, CCDC102A, CCDC110, CCDC124, CCDC126, CCDC137, CCDC142, CCDC177, CCDC181, CCDC186, CCDC191, CCDC28A, CCDC38, CCDC42, CCDC59, CCDC6, CCDC71L, CCDC73, CCDC83, CCDC88C, CCDC97,
CCDC9B, CCIN, CCL1, CCL25, CCNA2, CCNC, CCNY, CCP110, CCR10, CCT5, CCT6A, CCT6B, CCT7, CD151, CD276, CD2BP2, CD300LG, CD47, CD55, CD6, CD7, CDC123, CDC14A, CDC16, CDC25A,
CDC25B, CDC34, CDC42BPG, CDC42EP2, CDC42EP4, CDC6, CDC73, CDH10, CDH23, CDH24, CDIP1, CDIPT, CDK16, CDK17, CDK18, CDK19, CDK20, CDK2AP2, CDK5RAP1, CDK5RAP3, CDK6, CDK9, CDKAL1, CDKL4, CDKN2B,
CDS2, CDSN, CDT1, CDX1, CEACAM1, CEBPA, CEBPB, CEBPD, CELF1, CELF5, CENATAC, CENPA, CENPB, CENPC, CENPS, CEP104, CEP120, CEP162, CEP164, CEP55, CEP70, CEP76, CEP85, CERCAM, CERK,
CERT1, CFAP20, CFAP210, CFAP276, CFAP52, CFAP68, CFAP77, CFAP90, CFAP97D1, CFTR, CGNL1, CGRRF1, CHADL, CHCT1, CHD1L, CHD2, CHD8, CHD9, CHEK2, CHKB, CHMP1A, CHMP7, CHP1, CHPF, CHRM1,
CHRM4, CHRM5, CHRNB4, CHRND, CHST11, CHSY1, CIAO1, CIAO3, CIART, CIBAR2, CIDEB, CILK1, CIMIP5, CIPC, CIROZ, CITED2, CIZ1, CKAP2L, CLCC1, CLCN2, CLCN3, CLCN4, CLDN20, CLEC18A, CLEC2D,
CLEC4D, CLEC4G, CLHC1, CLN5, CLPB, CLPP, CLPTM1, CLU, CMTM3, CNBD2, CNDP2, CNEP1R1, CNIH1, CNIH4, CNMD, CNN2, CNNM2, CNNM3, CNNM4, CNPY4, CNTNAP1, COASY, COG1, COG2, COG5,
COIL, COL12A1, COL13A1, COL1A1, COL1A2, COL26A1, COL9A2, COMMD1, COMTD1, COPG1, COPRS, COPS2, COPS5, COPS7A, COQ2, COQ8B, CORIN, CORO1C, CORO2A, COX14, COX15, COX17, COX19, COX4I1, COX6A1,
COXFA4L2, COXFA4L3, CPEB3, CPED1, CPLX2, CPSF1, CPSF7, CPT1A, CPT1C, CPZ, CR1L, CRB2, CRB3, CRBN, CREBL2, CRH, CRISP2, CRK, CRLS1, CROCC, CRTAP, CRYZ, CSDC2, CSF3, CSHL1,
CSK, CSMD3, CSNK2A2, CSPP1, CST6, CSTL1, CTC1, CTDSP1, CTHRC1, CTSA, CTSO, CTXN1, CUEDC2, CUL4A, CUL5, CUTC, CUX1, CWF19L2, CWH43, CXCL16, CXCL3, CXCR1, CXCR4, CXXC1, CYB561,
CYB561D1, CYBA, CYBRD1, CYC1, CYP19A1, CYP1A1, CYP21A2, CYP27A1, CYP2W1, CYREN, CYTH4, DACT3, DALRD3, DAND5, DAP3, DAPK2, DAZAP2, DAZL, DBNL, DBT, DCAF11, DCBLD1, DCPH1, DCTN1, DCTPP1,
DCXR, DDAH2, DDB2, DDIAS, DDIT4, DDO, DDR1, DDT, DDX11, DDX18, DDX19A, DDX20, DDX23, DDX24, DDX27, DDX41, DDX46, DDX47, DDX59, DECR2, DEF8, DEFB119, DEFB129, DENND10, DENND4B,
DENND6B, DENR, DEPTOR, DERA, DET1, DFFB, DGAT1, DGCR6, DGKA, DGKE, DGKZ, DHDDS, DHFR, DHRS1, DHRS13, DHRS4, DHRS7B, DHX16, DHX34, DHX37, DHX57, DHX58, DHX8, DHX9, DIAPH1,
DIP2A, DIP2B, DIPK1A, DKK4, DLEC1, DLG3, DLGAP5, DLK2, DLL4, DLX2, DLX3, DMTN, DMWD, DNAAF4, DNAH1, DNAH2, DNAJB12, DNAJB14, DNAJB2, DNAJB5, DNAJC1, DNAJC11, DNAJC12, DNAJC22, DNASE1L2,
DNER, DNLZ, DNM1, DNMBP, DNMT3A, DNMT3L, DNPEP, DOK4, DOP1A, DOP1B, DOT1L, DPEP3, DPH7, DPP3, DPP8, DPY19L1, DRC10, DRC12, DRC2, DRC3, DSCR8, DSEL, DTD1, DTL, DTNBP1,
DTWD2, DTX3L, DTX4, DTYMK, DUOXA1, DUS3L, DUS4L, DUSP1, DUSP12, DUSP13B, DUSP16, DUSP23, DUSP28, DUSP3, DVL2, DYNC1LI2, E2F5, ECH1, ECHDC1, ECRG4, ECT2L, EDRF1, EEF1E1, EEF2, EEF2KMT,
EEIG2, EFCAB6, EFEMP2, EFNA1, EFNB1, EGLN3, EGR1, EGR2, EHBP1L1, EHD1, EHD2, EHD3, EHHADH, EID1, EID2, EID2B, EIF1, EIF1B, EIF2AK1, EIF2B3, EIF2B4, EIF2S1, EIF2S3, EIF3F, EIF5A,
EIF5B, ELAPOR1, ELF2, ELF3, ELF4, ELN, ELOVL4, ELP6, EMC3, EMC8, EMC9, EMILIN2, EMP3, ENDOV, ENOPH1, ENTPD5, ENTPD6, EOGT, EP400, EPHA1, EPHB1, EPHB3, EPHB6, EPO, EPOR,
EPPIN, EPS15L1, ERAP1, ERBB3, ERCC1, ERCC4, ERCC5, ERCC8, ERFE, ERH, ERICH6B, ERLIN2, ERMARD, ERMP1, ERP27, ESAM, ESCO1, ESPN, ESR2, ESS2, ESYT1, ETFDH, ETS2, ETV2, EWSR1,
EXD1, EXOC7, EXOC8, EXOG, EXOSC4, EXOSC6, EXOSC8, EXT2, EXTL3, FAAP100, FAAP20, FADD, FADS2, FAF2, FAM131B, FAM133B, FAM151B, FAM156A, FAM161A, FAM167B, FAM171A2, FAM178B, FAM187B, FAM199X, FAM220A,
FAM222A, FAM227A, FAM228B, FAM241B, FAM32A, FAM3C, FAM50B, FAM89B, FANCA, FANCC, FANCD2, FANCE, FANCG, FASTKD5, FBL, FBP2, FBXL15, FBXL22, FBXL6, FBXL9P, FBXO11, FBXO33, FBXO34, FBXO42, FBXO43,
FBXO47, FBXO6, FBXO7, FBXO9, FBXW5, FCHO2, FCHSD2, FDXACB1, FEM1A, FERMT3, FERRY3, FES, FFAR1, FGD6, FGF19, FGF7, FHIP2A, FHIP2B, FHOD3, FIG4, FIMP1, FITM2, FJX1, FKBP10, FKBP11,
FKBP2, FKBP4, FKBP7, FLACC1, FLII, FLNB, FLT3LG, FMC1, FMOD, FNDC8, FNDC9, FNIP2, FNTA, FNTB, FOSB, FOXD2, FOXJ1, FOXO6, FOXS1, FPGS, FRG1, FRMD6, FRS3, FRY, FTO,
FUCA1, FUT4, FUT7, FUZ, FXN, FXR2, FXYD3, FYB2, FZD5, GAA, GABPB2, GADD45B, GADD45G, GADD45GIP1, GALK2, GALP, GALT, GAREM1, GAREM2, GAS1, GAS2L1, GASK1B, GATA3, GATAD1, GATAD2B,
GATB, GBGT1, GBP2, GBP3, GCC1, GCLC, GCLM, GCSAM, GDA, GDF15, GDF5, GDPD1, GEMIN4, GFI1B, GFM1, GGA1, GGCX, GGT7, GIGYF1, GIMAP3P, GIMAP8, GIN1, GINS4, GIPC3, GIPR,
GIT1, GJC2, GLB1, GLI1, GLIPR2, GLOD5, GLYCTK, GMFG, GNA14, GNAI3, GNAT1, GNB3, GNG10, GNG3, GNG7, GNG8, GNL3, GNL3L, GNMT, GNPDA1, GNPTAB, GOLGA2, GOLGA5, GOLGB1, GOLT1A,
GON4L, GON7, GORASP2, GOSR1, GOT1L1, GOT2, GPAA1, GPAT2, GPATCH3, GPR107, GPR108, GPR157, GPR160, GPRASP2, GPRC5B, GPS2, GRHL1, GRHPR, GRIFIN, GRIK4, GRINA, GRK2, GRK4, GRK5, GRM8,
GRN, GSK3A, GSTM1, GSTO1, GSTP1, GSTT2, GTF2H2, GTF3C6, GTPBP4, GTSF1L, GUCA1B, GUCY1B2, GVINP1, GYPA, GYS1, GZF1, H1-6, H2AC11, H2AC13, H2AC20, H2AC21, H2AC25, H2AZ1, H2AZ2, H2BC11,
H2BC13, H2BC21, H2BC26, H3-3A, H3-3B, H3C6, H4C1, H4C11, H4C14, H4C3, H6PD, HAL, HAP1, HAPLN2, HARS1, HARS2, HAS2, HASPIN, HAUS4, HAUS7, HBQ1, HCAR1, HCFC1R1, HCN3, HCRT,
HCRTR1, HDAC1, HDAC10, HDDC3, HDHD2, HEATR5A, HECTD1, HEPACAM2, HERC3, HERC4, HES1, HES2, HEXIM1, HGFAC, HIBADH, HIC1, HIF1AN, HIF3A, HINT2, HIRA, HJURP, HLA-DOA, HLA-DQA1, HLA-E, HM13,
HMG20A, HMG20B, HMGCS2, HMGN5, HNRNPC, HNRNPDL, HNRNPH1, HNRNPUL1, HOGA1, HOMER3, HOOK2, HOXC10, HOXC5, HOXD12, HPS1, HROB, HS1BP3, HSBP1, HSCB, HSD17B14, HSD17B6, HSD3B7, HSH2D, HSPB6, HSPB9,
HTR1A, HTR3B, HTRA2, HYCC1, IARS2, ICAM4, ICAM5, IDH1, IDH3G, IDNK, IDUA, IFFO1, IFIH1, IFIT2, IFITM3, IFT122, IFT20, IFT38, IFT46, IFT80, IGF1R, IGFBP3, IGFBP4, IKBKE, IL11,
IL17RA, IL20RA, IL27RA, IL4I1, IL6, IL9R, ILF2, ILF3, INAVA, INCA1, ING2, ING5, INHBE, INKA1, INO80, INO80D, INPP1, INPP5E, INSRR, INSYN2B, INTS1, INTS10, INTS15, INTS7, INTU,
IQUB, IRAG1, IRAK1, IRAK2, IRAK3, IRF5, IRF7, IRF9, IRGC, IRGQ, IRS2, ISCA1, ISCU, ISG20L2, ISLR2, ISOC2, IST1, ITGA10, ITGA4, ITGA8, ITGB6, ITIH1, ITM2C, ITPK1, ITPKB,
ITPKC, ITPRIP, IWS1, IZUMO1, IZUMO2, JADE2, JAGN1, JMJD8, JRK, JUP, KANSL1, KATNBL1, KAZALD1, KBTBD13, KBTBD3, KCNA7, KCNG3, KCNH1, KCNJ11, KCNK13, KCNK4, KCTD18, KCTD3, KCTD6, KCTD7,
KDELR1, KDM1A, KDM3B, KDM7A, KEAP1, KEL, KHDC4, KHK, KIAA0513, KIAA1191, KIDINS220, KIF17, KIF18B, KIF1B, KIF20B, KIF23, KIF26A, KIF26B, KIFAP3, KIFC1, KIFC2, KIFC3, KLC2, KLC3, KLF1,
KLF16, KLHDC10, KLHDC3, KLHDC9, KLHL11, KLHL17, KLHL22, KLHL24, KMT2A, KMT2B, KPNA6, KPNB1, KPTN, KRTAP10-7, KRTAP12-2, KRTCAP2, LACTBL1, LAMA5, LAMC1, LAMTOR2, LARP1B, LARS2, LATS1, LDAH, LENG1,
LETM2, LETMD1, LGI4, LGR6, LIAT1, LIF, LIG4, LIMD1, LIMD2, LIMK2, LIN52, LITAF, LLGL1, LMBRD1, LMOD3, LMTK2, LOC100505478, LOC100505767, LPCAT3, LPCAT4, LRCH1, LRCOL1, LRIG2, LRMDA, LRP10,
LRP4, LRRC15, LRRC24, LRRC3C, LRRC41, LRRC45, LRRC4C, LRRC59, LRRC66, LRRC71, LRRC73, LRRC75A, LRRK1, LRRN3, LRWD1, LSM11, LSM2, LSM4, LSM7, LSMEM1, LSR, LTB, LTB4R2, LTBP1, LTBP2,
LTBP4, LTC4S, LY6G5B, LY6K, LYL1, LYRM7, LYRM9, LYSMD1, LYZL6, LZTR1, M1AP, M6PR, MACROD1, MAD2L1, MAD2L2, MADCAM1, MAFA, MAFF, MAGIX, MAGT1, MAN2A1, MAN2A2, MAN2B1, MAN2B2, MAN2C1,
MANSC4, MAP1LC3B, MAP2K1, MAP3K15, MAP3K3, MAP3K6, MAP4K5, MAP7, MAPK14, MAPK1IP1L, MAPK3, MAPK9, MAPKAPK3, MAPKAPK5, MAPKBP1, MAPT, MARCHF5, MARCHF9, MARCKSL1, MARF1, MARK4, MARS1, MAST1, MAT2A, MATCAP1,
MATCAP2, MAZ, MBD4, MBTD1, MC1R, MC3R, MC5R, MCAT, MCM3AP, MCM5, MCM9, MCPH1, MDK, MDM2, MDN1, MEA1, MEAF6, MED11, MED13, MED18, MED19, MED20, MED22, MED23, MED4,
MEGF10, MEGF8, MEIS3, MELTF, MEMO1, MEN1, MEPCE, MESP1, METAP1D, METTL13, METTL17, METTL21A, METTL25, METTL2A, METTL5, MEX3B, MFAP1, MFSD2B, MFSD8, MGAT5, MGST3, MICAL2, MICAL3, MIDN, MIEF2,
MIEN1, MIF4GD, MIGA2, MIPEP, MIR1199, MIR129-1, MIR141, MIR143, MIR145, MIR148B, MIR187, MIR191, MIR192, MIR194-2, MIR200C, MIR23A, MIR24-2, MIR27A, MIR2861, MIR3065, MIR338, MIR375, MIR3960, MIR425, MIR449A,
MIR449B, MIR449C, MIR484, MIR5100, MIR615, MIR718, MIR759, MIR760, MIR762, MIR92B, MIRLET7G, MIS18BP1, MISO1, MITD1, MKRN2, MLF2, MLKL, MLLT1, MLST8, MMAA, MMAB, MMP17, MND1, MOAP1, MOB1A,
MOB3B, MOCS1, MOK, MORF4L1, MORF4L2, MORN2, MORN3, MPC1, MPND, MPP2, MRGBP, MRGPRE, MRI1, MRM1, MRM2, MRPL11, MRPL17, MRPL20, MRPL23, MRPL30, MRPL34, MRPL38, MRPL39, MRPL40, MRPL45,
MRPL50, MRPL53, MRPL9, MRPS12, MRPS14, MRPS16, MRPS17, MRPS18B, MRPS2, MRPS23, MRPS26, MRPS33, MS4A10, MSANTD1, MSH3, MSH4, MSI1, MSL1, MSL3, MSRA, MSRB1, MSRB2, MST1R, MTERF1, MTF1,
MTFMT, MTFP1, MTHFD1L, MTHFD2, MTHFS, MTMR6, MTMR9, MTNR1A, MTRES1, MTRF1L, MTTP, MTX1, MUC1, MUS81, MVK, MXD1, MXD3, MXRA7, MYC, MYH11, MYH4, MYL12A, MYL12B, MYL6, MYLK4,
MYNN, MYO10, MYO19, MYO1A, MYO1C, MYO1D, MYO1H, MYO3B, MYO7A, MYOG, MYORG, MYRF, N4BP2L2, NAA20, NABP2, NAE1, NAGPA, NANOG, NAPA, NAPRT, NARF, NAT8, NBN, NCAM2, NCAPG,
NCAPG2, NCBP3, NCEH1, NCF1, NCK1, NCKAP1, NCKIPSD, NCMAP, NDOR1, NDRG3, NDUFA12, NDUFA13, NDUFA3, NDUFA6, NDUFA7, NDUFAB1, NDUFAF2, NDUFAF3, NDUFAF4, NDUFAF6, NDUFB10, NDUFB7, NDUFC1, NDUFS2, NDUFS7,
NDUFV1, NDUFV2, NECAP1, NECAP2, NECTIN1, NECTIN2, NEDD4L, NEK3, NEK4, NEK5, NEK7, NEK8, NEK9, NES, NEU1, NEURL2, NEUROG2, NFATC1, NFIL3, NFKB2, NFKBIL1, NFS1, NFX1, NGDN, NGFR,
NHEJ1, NHERF4, NHP2, NIBAN3, NIF3L1, NIFK, NIPAL1, NIPAL3, NIPBL, NIPSNAP2, NIT2, NKIRAS2, NKPD1, NLE1, NLRX1, NME1, NME6, NME8, NMRK2, NMUR1, NNMT, NOB1, NOC3L, NOL10, NOL11,
NOL4L, NOL7, NOL9, NOMO1, NONO, NOP10, NOP14, NOP56, NOP9, NOPCHAP1, NOXA1, NPC1, NPDC1, NPFF, NPHP3, NPL, NPR1, NPR2, NPTN, NQO2, NR1H3, NR2C1, NR6A1, NRN1L, NRTN,
NRXN2, NSFL1C, NSMCE4A, NSUN4, NSUN5, NT5C, NT5C1A, NT5M, NTN5, NTNG1, NTRK1, NTS, NUDT1, NUDT17, NUDT19, NUDT5, NUDT8, NUF2, NUP133, NUP160, NUP210, NUP50, NUP62, NUP85, NUP88,
NUS1, NUTF2, NWD1, NXN, NXPE4, NYAP1, OAT, OCEL1, OCM, OCRL, OCSTAMP, ODAD1, ODF2, ODR4, OGFOD2, OGFR, OLFML2A, OLFML3, OMA1, OPN5, OPRD1, OR2AG2, OR2H2, OR51M1, OR6S1,
ORAI1, ORAI3, ORMDL2, OSBP, OSBPL3, OSBPL7, OSCAR, OSCP1, OSM, OTOS, OTUD3, OVCA2, OXCT1, OXLD1, OXSR1, OXT, P2RY13, P2RY6, P3H1, P3H3, P3H4, P4HA1, PABPC4, PACRG, PACSIN2,
PAFAH1B2, PAFAH2, PAGR1, PAIP2, PAK1IP1, PALM, PAPSS2, PARK7, PARL, PARM1, PARP11, PARP3, PARP9, PATZ1, PAXBP1, PBRM1, PCBD2, PCBP2, PCDHA1, PCDHA2, PCDHA4, PCDHA6, PCDHA7, PCDHA8, PCDHB10,
PCDHB11, PCDHB16, PCDHB17P, PCDHB3, PCDHB4, PCDHB5, PCDHGA11, PCDHGB3, PCDHGB6, PCDHGB7, PCED1A, PCGF1, PCGF2, PCID2, PCNT, PCNX1, PCNX2, PCP4, PCSK1N, PCSK7, PDCD2L, PDHB, PDK2, PDLIM7, PDRG1,
PDS5A, PDS5B, PDXDC1, PDXP, PDZD7, PDZD9, PEAK1, PEAR1, PENK, PEX1, PEX10, PEX11G, PEX12, PEX26, PEX5, PEX7, PFAS, PFDN5, PFKFB1, PFKL, PFN4, PGA5, PGAM5, PGGHG, PGM3,
PHB1, PHLDA2, PHLDB1, PHLPP1, PHOSPHO2, PHRF1, PHYH, PHYKPL, PI4K2A, PIDD1, PIERCE1, PIEZO1, PIGC, PIGO, PIGV, PIGW, PIGY, PIGZ, PIH1D1, PIK3AP1, PIK3R5, PIKFYVE, PIM1, PIM2, PIMREG,
PINK1, PINLYP, PINX1, PIP4K2A, PIP5K1A, PIP5K1C, PIP5KL1, PIR, PITPNC1, PITPNM1, PKD1L2, PKD1L3, PKIB, PKLR, PKN3, PLA2G1B, PLA2G3, PLA2G6, PLAA, PLAUR, PLBD2, PLCB3, PLCD3, PLCG1, PLCL1,
PLCL2, PLD2, PLEC, PLEKHA2, PLEKHA3, PLEKHA4, PLEKHB1, PLEKHG2, PLEKHG4, PLEKHG5, PLEKHO2, PLIN3, PLK4, PLPP2, PLPP5, PLRG1, PLXDC1, PLXNA1, PLXNA2, PLXNC1, PMM1, PMPCB, PMVK, PNISR, PNP,
POC1A, POGLUT2, POLA2, POLD1, POLD2, POLE, POLE2, POLM, POLQ, POLR1A, POLR2C, POLR2F, POLR2H, POLR2I, POLR2J, POLR3A, POLR3E, POLR3GL, POM121, POMC, POMK, POMT1, POP5, POP7, POU2F1,
POU2F2, PPA2, PPARD, PPDPF, PPEF2, PPFIA3, PPFIA4, PPIF, PPIP5K2, PPM1D, PPM1F, PPM1G, PPM1J, PPM1N, PPME1, PPOX, PPP1CA, PPP1CB, PPP1R13L, PPP1R14A, PPP1R15A, PPP1R36, PPP1R3C, PPP1R42, PPP1R9B,
PPP2CB, PPP2R2A, PPP2R2D, PPP2R5B, PPP3R1, PPP5C, PPP6R2, PPRC1, PPY, PRADC1, PRCC, PRCP, PRDM1, PRDX1, PREP, PRKAA1, PRKAB1, PRKAG1, PRKCG, PRKN, PRKX, PRMT1, PRMT2IP, PRMT3, PRMT9,
PRND, PRODH2, PROM2, PROS1, PRPF18, PRPF40B, PRPH, PRPSAP1, PRPSAP2, PRR13, PRRC2A, PRRC2C, PRSS27, PRSS38, PRSS41, PRSS48, PRSS56, PRSS57, PRXL2C, PSIP1, PSMA1, PSMB4, PSMB5, PSMC3, PSMC3IP,
PSMC4, PSMC6, PSMD1, PSMD11, PSMD2, PSMD6, PSME1, PSME3, PSMG2, PSMG3, PSORS1C2, PSPH, PSTK, PTCD3, PTGDR2, PTGER3, PTGES2, PTGR1, PTH2R, PTK2B, PTMA, PTMS, PTP4A1, PTP4A2, PTPN2,
PTPN3, PTPN6, PTPN7, PTPRA, PTPRE, PTPRF, PTPRU, PTPRVP, PTS, PTTG1, PUF60, PXMP2, PXN, PXYLP1, PYCARD, PYCR3, PYROXD1, QDPR, QKI, QTRT2, R3HCC1, R3HCC1L, RAB11FIP4, RAB12, RAB13,
RAB27A, RAB29, RAB2A, RAB2B, RAB37, RAB3GAP2, RAB3IP, RAB42, RAB5IF, RABAC1, RABEPK, RABGGTA, RABIF, RAC3, RACGAP1, RAD51AP1, RAD51D, RADIL, RAE1, RAI1, RALGAPB, RALGDS, RAMAC, RAMP1, RAPGEF1,
RAPGEF3, RARS1, RASA4, RASAL1, RASD1, RASGEF1A, RASGEF1C, RASGRP2, RASIP1, RASL10A, RASL11A, RASSF5, RBAK, RBIS, RBM14, REX1BD, RIPOR1, RIPOR3, RMC1, RMP64, RUBCNL, SACK1D, SACK1E, SACK1H, SAXO5,
SELENOH, SELENOI, SGF29, SHFL, SLC33A2, SLC75A1, SLX9, SNORC, SPMAP1, SPMIP4, STUM, TAFA2, TEDC1, TENT5A, TENT5B, TENT5D, TESMIN, THAP12, TIMCC, TMEM250, TMEM267, TOGARAM2, TRMO, TSLIG3B, TSPOAP1,
USF3, UTP25, VEGFD, VIRMA, VPS35L, VPS50, VSIR, XTBD1, YJU2, ZFTA, ZFTRAF1, ZNG1A

Gene set: CTCF_MEL cell line_mm9_2
